# LHX8 human tf ARCHS4 coexpression

Organism: Homo sapiens
Source: Enrichr library ARCHS4 TFs Coexp
Set type: genes whose expression correlates most with the named gene across public RNA-seq samples
Resource: http://amp.pharm.mssm.edu/archs4

Genes (299):
AC008746.5, AC009133.23, AC080125.1, AC090154.1, AC124312.1, AFF2, ALG10, ANKRD36B, ANKRD46, ARL4D, ARMCX2, ATAD1, ATF7IP, ATP5MKP1, ATP6V0E2, ATP6V1A, B3GALT2, BMS1P22, BNIP3P27, BSCL2, BTBD10, BTBD17, BTBD8, BTF3L4, C17orf100,
C18orf32, C1QTNF3-AMACR, C20orf96, CACFD1, CASP3, CBX5, CCDC144NL, CCNJ, CD200, CD24, CDH8, CELF3, CEP170, CEP170P1, CLCA3P, CLHC1, CLK1, CNOT7, CRMP1, CSRNP3, CSTF3, CTB-50E14.5, CTC-432M15.3, CTC-493P15.2, CTD-2537I9.19,
CTNNA2, CTTNBP2NL, DAAM1, DACH2, DAP3P1, DCTN4, DDX5, DLL1, DLX1, DLX2, DLX5, DLX6, DNAAF2, DUSP8P5, EFL1P1, EIF1B, ELAVL4, ELMOD2, ELOVL4, ENOX1, EPHA4, EXOC5, F2R, FAM13C, FCF1P5,
FGF14, FNBP1L, FOXG1, FRMD7, FSIP2, FTH1P25, FZD3, G3BP2, GABARAPL2, GABRA1, GDAP1, GET1, GLUD1P3, GNAI3, GNG2, GNG3, GOT2P2, GPR19, GPRASP2, GRIK3, GSTA4, HCRT, HDAC2, HDAC9, HNRNPA1P34,
HNRNPA1P62, HNRNPH2, HNRNPK, HSDL1, HTATSF1, IFT70A, IFT81, IGBP1P4, INA, INSRR, ISCA2P1, IST1, JAM3, JPT1, KLC1, KLHDC2, KLHL11, KLHL7, KRABD5, LCORL, LHX6, LIN7C, LRRC53, LRRC74BNL, LUC7L,
MACROH2A2, MAGED1, MAGED4, MAGED4B, MAGEL2, MAP2, MARCHF5, MARCHF6, MBIP, MBTPS2, MDGA2, MLLT11, MLNR, MPP2, MRPL42, MSANTD4, MTRNR2L12, N4BP2, NALCN, NANOGP4, NEUROG3, NKX2-1, NOL4L, NOVA1, NREP,
NRP1, NRXN3, NTRK1, NUDT11, PAFAH1B3, PBRM1, PCBP4, PCDH9, PCDHA11, PCDHB2, PCDHB5, PEX1, PGAP1, PHOSPHO2, PHYHIPL, PIK3R3, PJA1, PKIA, PNMA1, PPIP5K2, PPM1AP1, PPP1R9A, PRMT1P1, PROKR1, PTBP2,
PTPN5, PTPRO, RAB1A, RAB39B, RADX, RBM4B, RCN2, REM2, RP1-128M12.3, RP11-15K19.2, RP11-17M15.2, RP11-23J9.6, RP11-316K19.3, RP11-329A14.1, RP11-342L8.2, RP11-403B2.10, RP11-433O3.1, RP11-456J20.1, RP11-533K9.3, RP11-5A11.2, RP11-680H20.1, RP11-697E2.7, RP11-712B9.6, RP11-768G7.1, RP11-78F17.3,
RP11-814E24.3, RP11-95J11.1, RP3-415N12.1, RP5-1173I20.1, RPL34P6, RSPRY1, RTL8B, RUSC2, SARAF, SBK3, SCN3A, SFTA3, SGCE, SLC17A8, SLC26A10P, SMARCA5, SNAPC3, SNX4, SOX11, SOX6, SP9, SPOCK3, SRP9, ST18, ST7,
STMN1, STRADB, SYBU, SYN3, SYT11, TAGLN3, TAS2R50, TBPL1, TCAF1P1, TERF2IP, TET1, THBS3, TIA1, TLE6, TMEM131L, TMEM169, TMEM255A, TMPRSS11F, TP53BP1, TRIM2, TRIM36, TRO, TSPAN19, TSPYL4, TTC3,
TUBA1A, TUBB2B, TUBB2BP1, TUBB3, TUT4, UBE2D1, UBE2D3, UBE2E3, UBXN7, UNC13B, USP11, VBP1, VEZT, VN1R110P, VPS33A, VWA5A, WASF1, WDR17, WSB1, YAE1, YWHAQ, ZBED11, ZBTB26, ZBTB33, ZC2HC1A,
ZC4H2, ZFAND5, ZFP37, ZNF112, ZNF141, ZNF143, ZNF195, ZNF253, ZNF254, ZNF285, ZNF287, ZNF300, ZNF33A, ZNF582, ZNF599, ZNF678, ZNF708, ZNF737, ZNF770, ZNF878, ZNF91, ZSCAN9, ZSWIM3, ZUP1
